# replication fork reversal

Organism: Sus scrofa
Source: Gene Ontology annotations
Aspect: biological process
Evidence codes: IBA biological aspect of ancestor; IEA electronic annotation

Replication fork processing that involves the unwinding of blocked forks to form four-stranded structures resembling Holliday junctions, which are subsequently resolved.

Genes annotated directly (4):
- ZRANB3 (zinc finger RANBP2-type containing 3): involved in, IBA; IEA
- HLTF (helicase like transcription factor): involved in, IEA
- PARP1 (poly(ADP-ribose) polymerase 1): involved in, IEA
- DNA2 (DNA replication helicase/nuclease 2): involved in, IBA

Identifier: GO:0071932
Parent terms: is a replication fork processing
